Curated Gene Ontology annotations of one organism
Evidence codes: ISS sequence or structural similarity

mitochondrial inner membrane (cellular component, GO:0005743)
- MT-CYB (Cytochrome b): located in, ISS

Organism: Pinguinus impennis
